Organism: Caenorhabditis elegans
Source: WormEnrichr library GO Biological Process AutoRIF
Set type: genes linked to the term through PubMed papers that mention both

Genes (58):
lin-28 oxi-1 abi-1 egl-1 lin-14 bec-1 ced-3 ced-2 siah-1 nob-1 hsf-1 cul-3 ced-9 let-23 let-70 csp-3 let-60 tbc-2 rbx-1 dyn-1 lbp-8 lin-45 csp-1 lst-4 ced-12
daf-16 mev-1 nrf-5 abl-1 ced-4 lgg-1 ina-1 lig-4 ced-5 nhr-67 ced-10 atf-4 set-16 pdr-1 mpk-1 rab-5 vps-34 ndk-1 gld-1 ced-6 eor-1 ced-1 lin-3 ced-7 atfs-1
csp-2 daf-2 lin-1 disl-2 unc-38 uig-1 max-2 djr-1.1

Set: regulation of apoptotic signaling pathway (GO:2001233)
